Transcription factor: TBP (TATA-box binding protein)
Species: Homo sapiens
Database: ChEA3 tissue library, urinary
Content: genes co-expressed with the factor in samples of this tissue

Co-expressed genes (300):
SUPV3L1, FBXO5, RUVBL1, AIRIM, RNPS1, SEC61A2, IPO9, LSM12, HSF2, ZNF764, AURKB, UTP6, TMCO6, ISG20L2, YARS1, TRAIP, GID4, PITPNB, USP39, HBS1L, ITPRIPL1, PSMC3IP, SIMC1, OGFOD1, PAXIP1,
AUNIP, TIPIN, PAICS, CTPS1, SRRD, RAD54L, PLAGL2, ELAVL1, CDC7, VN1R81P, GNL2, SLC25A19, PLD6, PIP5K1A, PPM1E, BUB3, TXLNG, GINS2, ZNF346, DBF4B, POLR2D, TTLL4, ARHGDIG, CENPV, EXOSC2,
RIOK1, DTL, IFT56, INTS7, WASF1, FAM216A, DPYSL5, VPS33A, PSME3, GINS1, POLA2, CASP2, NAA15, WDR76, RFC2, PSMD11, SCML2, POLR3A, SNRPA1, POU4F1, NCAPH, CNOT9, MCM10, HROB, SNRNP40,
SF3B3, RAE1, PCGF6, CSTF1, CHEK1, TOP3A, CHAF1A, DHX33, NOLC1, TCOF1, SMNDC1, ENTREP3, GINS4, HMGXB4, RPUSD3, NVL, SLC25A17, PRPF38A, NONO, SDE2, RFT1, SENP1, NTMT2, FANCA, CDC25A,
SLAIN1, MCM6, CSPG5, CASC3, BORA, CNOT10, NUP62, ARHGEF39, MARS1, NUP85, TARS2, TIMM8A, MAPK1IP1L, RNF220, DNAJC7, NETO2, SAAL1, CDC25C, NKIRAS2, PRPF4, DNMT1, POLE3, IGF2BP1, CDC6, NUP88,
KATNA1, POLG2, IL12RB2, UBIAD1, ZKSCAN8P1, NEK2, FOXK2, RPUSD4, NIP7, NUP93, TUBD1, RADIL, CENPO, CSTF3, KIF18B, CDCA7, BIRC5, LIN9, RFC5, MAP7D3, EXOSC9, NUP43, RBBP5, ELP4, FOXG1,
EME1, WDR62, CEP85, RPF2, NAT10, TMEM108, UTP11, MYBL2, ORC1, RP11-573M3.3, MAD2L1, SF3A3, CAND2, YTHDF2, NCAPD3, CDC45, CSNK1E, FARSB, DLX2, COQ3, KIF5A, TAF5, DAZAP1, SAFB, MTHFD1,
ERCC6L, SIN3A, ZC3H18, RBBP7, HDAC2, PRPF3, XPO5, WDHD1, SCNM1, NEIL3, PSMB2, UBAP2L, CDCA4, ARID3B, RPS6KB1, LTV1, SYCE2, GMNN, CHRNA5, GRWD1, BRCA1, AKIRIN2, BTRC, RAB39B, HAT1,
RAET1K, CCDC138, IGLVIVOR22-1, LAS1L, BLM, CCDC117, STIL, ARCN1, R3HDM1, SNRPD1, PPP5C, SSRP1, DFFA, DTYMK, PIGW, PRCC, RPA2, ZNF689, UTP15, COPS3, CDT1, SPC24, CCDC77, SIX1, GATA4,
NUP188, HAUS8, C19orf47, SMOC1, PYCR2, TGDS, TMEM121B, WBP11, MCMBP, UMPS, GMPS, FSD1, CDC23, GATAD2A, RBL1, CABLES2, RNASEH2A, SUPT16H, ZNF143, RAD51, GAREM2, CPSF4, TRIM65, ZWINT, TRIM36,
NKRF, BLMH, COIL, SULT4A1, NCAPG2, ADD2, GNAZ, MTHFD2, GTF2H3, CTD-2228K2.1, GAPDHP21, SLC35F1, PSMD6, TFB1M, C18ORF21, AEN, PRIM1, GATAD2B, CCNK, HNRNPAB, RUMY2, DKC1, CPSF7, SRM, MDC1,
SSBP1, CKAP2, FSAF1, PLK1, MYB, GNG4, PGBD1, C9orf40, SERBP1, POLR3C, EXO1, SLC25A21, EDC3, ABCF2, MTHFD1L, EXOSC10, DPF2, DCLRE1B, ZBTB39, UCK2, TTK, RCC1, NCDN, RPL7L1, NEMP1
